# glutamate:sodium symporter activity

Organism: Danio rerio
Source: Gene Ontology annotations
Aspect: molecular function
Evidence codes: IBA biological aspect of ancestor

Enables the transfer of a solute or solutes from one side of a membrane to the other according to the reaction: glutamate(out) + Na+(out) = glutamate(in) + Na+(in).

Genes annotated directly (2):
- slc1a2b (solute carrier family 1 member 2b): enables, IBA
- slc1a6 (solute carrier family 1 member 6): enables, IBA

Identifier: GO:0015501
Synonyms: sodium/excitatory glutamate symporter activity
Parent terms: is a amino acid:sodium symporter activity; is a sodium:dicarboxylate symporter activity
